Organism: Homo sapiens
Source: ScType database
Tissue: Immune_plus

Expressed markers (21):
CD14, S100A9, S100A8, S100A12, CD3D, Elane1, IL3RA, FUT4, CEACAM8, CST3, CD68, CD3G, HLA-DR, ITGAM, CD247, CXCL8, CD3E, VCAN, LYZ, ITGAX, CD33

Markers expected to be absent (2):
NCAM1, FCGR3B

Cell type: Classical Monocytes, Immune_plus
